Phenotype: germline cell
Species: Drosophila melanogaster
Database: FlyBase phenotype annotations (phenotypic class, or the anatomical structure affected)
Description: Cell that can contribute DNA to the next generation. It is or may become a gamete.
Identifier: FBbt:00004860
Parent terms: is a cell
Child terms with annotated genes: primordial germ cell (101); germline stem cell (126); gamete (180); male germline cell (510); female germline cell (444)
Further genes annotated only to more specific terms: 924

Genes whose perturbation gives this phenotype (88):
- abd-A (abdominal A): abd-A<MX1> PMID:9435287; abd-A<unspecified> PMID:9435287
- Ada3 (transcriptional Adaptor 3): Ada3<2> (germline clone) PMID:17967867
- arm (armadillo): arm<4> PMID:9112438
- asp (abnormal spindle): asp<unspecified> (pupal stage) PMID:15242765
- aurB (aurora B): aurB<35.33> (germline clone) PMID:23948252; aurB<1689> PMID:23948252; aurB<2A43> (germline clone) PMID:23948252
- bam (bag of marbles): bam<z3-2884> PMID:10924476; bam<Δ86> PMID:9334284; bam<hs.PO> PMID:10433830; 3 more
- bcd (bicoid): bcd<nanos.β.nanos3'UTR> (embryonic stage) PMID:14960492; bcd<CRISPR> (embryonic stage) PMID:38167241
- bgcn (benign gonial cell neoplasm): bgcn<QS2> PMID:10924476; bgcn<QS2> PMID:9334284; bgcn<z2-3112> PMID:10924476; 3 more
- bol (boule): bol<1> (male) PMID:9232593
- brn (brainiac): brn<228> (female) PMID:11156616
- byn (brachyenteron): byn<5> PMID:10457009
- chic (chickadee): chic<37> PMID:7600952
- cutlet (cutlet): cutlet<unspecified> (female) PMID:11161570
- dlg1 (discs large 1): dlg1<14> (germline clone) PMID:9334318
- dpp (decapentaplegic): dpp<unspecified> (male) PMID:15238523; dpp<H46> PMID:24551179
- dsx (doublesex): dsx<1> PMID:7768194; dsx<T> PMID:7768194; dsx<D> (embryonic stage) PMID:16049490
- egh (egghead): egh<cm> PMID:9533964; egh<8> PMID:9533964
- Eip75B (Ecdysone-induced protein 75B): Eip75B<18> (female, germline clone) PMID:10498692
- ena (enabled): ena<C14-06> (embryonic stage) PMID:23300733
- eya (eyes absent): eya<cli-IIE> PMID:9056773; eya<cli-IID> (embryonic stage, male) PMID:16049490
- Fmr1 (Fragile X messenger ribonucleoprotein 1): Fmr1<3> PMID:16888325
- foi (fear-of-intimacy): foi<20.71> PMID:16481356
- fs(1)234: fs(1)234<234> PMID:11156616
- fu (fused): fu<mH63> (cell non-autonomous, somatic clone) PMID:12163413; fu<50> (cell non-autonomous, somatic clone) PMID:12163413; fu<mH63> (embryonic stage, germline clone) PMID:11572781
- gcl (germ cell-less): gcl<rev390> (embryonic stage) PMID:28743001
- gs (grandchildless): gs<1> (male); gs<1> (female)
- hkb (huckebein): hkb<A> PMID:8582264
- Hmgcr (HMG Coenzyme A reductase): Hmgcr<clb2> PMID:9853754; Hmgcr<clb1> PMID:9853754; Hmgcr<clb1> PMID:12135929; 2 more
- htl (heartless): htl<unspecified> PMID:9435287
- Invadolysin (invadolysin): Invadolysin<4Y7> PMID:15557119; Invadolysin<1> PMID:15557119
- Itpr (Inositol 1,4,5,-trisphosphate receptor): Itpr<1> (germline clone) PMID:9208856
- LanA (Laminin A): LanA<6-26> PMID:8582264
- lncRNA:flam (flamenco): piRNA:flam<KG00476> PMID:17277359; piRNA:flam<BG02658> PMID:17277359
- lola (longitudinals lacking): lola<C28> (embryonic stage) PMID:24927896
- mael (maelstrom): mael<M391> PMID:9409682
- Mdr49 (Multi drug resistance 49): Mdr49<KG08611> (embryonic stage 14)
- me31B (maternal expression at 31B): me31B<Δ1> (germline clone) PMID:11546740; me31B<Δ2> (germline clone) PMID:11546740
- mid (midline): mid<B23> (embryonic stage) PMID:24927896
- mim (missing-in-metastasis): mim<null> PMID:20385776
- mir-1 (mir-1 stem loop): mir-1<KO> (embryonic stage) PMID:25535920
- mir-278 (mir-278 stem loop): mir-278<KO> (embryonic stage) PMID:25535920
- mir-9c (mir-9c stem loop): mir-9c<KO> (embryonic stage 10, maternal effect) PMID:23893743
- mir-ban (bantam): mir-ban<12> (larval stage) PMID:19343200
- Moe (Moesin): Moe<EP1652> (embryonic stage) PMID:12477397
- Myc (Myc): Myc<dm-1> PMID:8929412
- nanos (nanos): nanos<BN> PMID:10555143; nanos<L7> PMID:9533961
- noi (noisette): noi<12> (male) PMID:9528755; noi<1> (male) PMID:9528755; noi<2> (male) PMID:9528755
- Nop60B (Nucleolar protein at 60B): Nop60B<DL4> (adult stage, male) PMID:12645924
- Nup154 (Nucleoporin 154kD): Nup154<k07701b> (male) PMID:10511559; Nup154<zk-1> (adult stage, male) PMID:10511559; Nup154<10432> (male) PMID:10511559; 1 more
- osk (oskar): osk<366> PMID:2070416; osk<2> PMID:2070416; osk<336> PMID:2070416; 7 more
- otu (ovarian tumor): otu<PΔ5> PMID:7768194; otu<PΔ3> PMID:7768194; otu<10> PMID:7768194; 3 more
- out (outsiders): out<1> PMID:12242239; out<3> PMID:12242239; out<6> PMID:12242239; 3 more
- ovo (ovo): ovo<D1rv23> PMID:7768194; ovo<unspecified> PMID:9883585; ovo<D1rv22> PMID:7768194; 17 more
- par-1 (par-1): par-1<k06323> PMID:10830165
- pcs (parcas): pcs<gs> PMID:12091316
- piwi (P-element induced wimpy testis): piwi<unspecified> (female) PMID:15668176
- Pka-C1 (Protein kinase, cAMP-dependent, catalytic subunit 1): Pka-C1<H2> (embryonic stage, germline clone) PMID:11572781
- Prx2 (Peroxiredoxin 2): Prx2<f08066> (maternal effect) PMID:21316590; Prx2<KG05372> (maternal effect) PMID:21316590
- ptc (patched): ptc<ptcII> (embryonic stage, germline clone) PMID:11572781
- puc (puckered): puc<E69> (embryonic stage 15) PMID:22575490
- pum (pumilio): pum<1> PMID:9435288
- put (punt): put<135> PMID:9334286
- shg (shotgun): shg<g317> (maternal effect) PMID:21316590; shg<A9-49> (maternal effect) PMID:21316590; shg<373> (maternal effect) PMID:21316590; 3 more
- shn (schnurri): shn<7.1> PMID:9334286; shn<3.3> PMID:9334286
- Six4 (Six4): Six4<131> (embryonic stage) PMID:11470409
- slam (slow as molasses): slam<waldo1> PMID:12135929; slam<waldo2> PMID:12135929; slam<unspecified> PMID:12135929
- smo (smoothened): smo<2> (embryonic stage, germline clone) PMID:11572781
- srp (serpent): srp<2> (embryonic stage 16) PMID:20431117; srp<3> PMID:9622631; srp<2> (embryonic stage 15) PMID:20431117
- Stat92E (Signal-transducer and activator of transcription protein at 92E): Stat92E<06346> (embryonic stage, male) PMID:16049490
- stil (stand still): stil<6> (female) PMID:9093851; stil<5> (female) PMID:9093851; stil<4> (female) PMID:9093851
- stwl (stonewall): stwl<Δ95> PMID:8631271
- su(f) (suppressor of forked): su(f)<8> (female, heat sensitive) PMID:10354470
- Sxl (Sex lethal): Sxl<FLΔ.Hsp83> PMID:10555143
- tin (tinman): tin<unspecified> PMID:9435287
- tkv (thickveins): tkv<8> PMID:24551179
- Tm1 (Tropomyosin 1): Tm1<eg9> (maternal effect) PMID:15939385; Tm1<gs1> (maternal effect) PMID:15939385; Tm1<eg20> (maternal effect) PMID:15939385; 2 more
- tor (torso): tor<+t11.5> PMID:14738740
- tra (transformer): tra<1> PMID:7768194; tra<4> PMID:7768194
- tra2 (transformer 2): tra2<B> PMID:7768194
- Tre1 (Trapped in endoderm 1): Tre1<sctt> (non-rescuable maternal effect) PMID:12242239; Tre1<sctt> (ectopic, embryonic stage, maternal effect) PMID:14691551; Tre1<sctt> (rescuable maternal effect) PMID:12242239; 3 more
- ttv (tout-velu): ttv<unspecified> (non-rescuable maternal effect) PMID:17409068
- tud (tudor): tud<B42> (maternal effect) PMID:16971472; tud<B45> (maternal effect) PMID:16971472
- wntD (wnt inhibitor of Dorsal): wntD<KO1> (embryonic stage) PMID:22069480
- wun (wunen): wun<k10201> (female) PMID:8985246; wun<CE> PMID:8807296; wun<k10201> (male) PMID:8985246; 3 more
- wun2 (wunen-2): wun2<αTub84B.Tag:MYC> PMID:15331773; wun2<EP2650ex34> (embryonic stage 16, germline clone, maternal effect) PMID:20431117; wun2<N14> (embryonic stage 16, germline clone, maternal effect) PMID:20431117; 2 more
- wupA (wings up A): wupA<23437> (germline clone) PMID:19567471; wupA<PL87> (germline clone) PMID:19567471
- zfh1 (Zn finger homeodomain 1): zfh1<65.34> PMID:9435286; zfh1<unspecified> PMID:9435287; zfh1<75.26> PMID:9435286
- zpg (zero population growth): zpg<unspecified> (oogenesis) PMID:14660550
